# D-glucose binding

Organism: Candida dubliniensis CD36
Source: Gene Ontology annotations
Aspect: molecular function
Evidence codes: IEA electronic annotation

Binding to D-enantiomers of glucose.

Genes annotated directly: enables, IEA (4):
- GLK1 (glucokinase)
- GLK4 (Glk4p)
- HXK1 (hexokinase 1)
- HXK2 (hexokinase 2)

Identifier: GO:0005536
Parent terms: is a monosaccharide binding
